Set: Mitochondrial biogenesis
Species: Homo sapiens
Database: Harmonizome dataset Reactome Pathways 2014
Link: http://www.reactome.org/PathwayBrowser/#/R-HSA-1592230
Set type: pathway

Genes (51):
- ALAS1 (5'-aminolevulinate synthase 1)
- ATF2 (activating transcription factor 2)
- ATP5F1B (ATP synthase F1 subunit beta)
- CALM1 (calmodulin 1)
- CAMK4 (calcium/calmodulin dependent protein kinase IV)
- CARM1 (coactivator associated arginine methyltransferase 1)
- CHD9 (chromodomain helicase DNA binding protein 9)
- CREB1 (cAMP responsive element binding protein 1)
- CREBBP (CREB binding lysine acetyltransferase)
- CYCS (cytochrome c, somatic)
- ESRRA (estrogen related receptor alpha)
- GABPA (GA binding protein transcription factor subunit alpha)
- GABPB1 (GA binding protein transcription factor subunit beta 1)
- HCFC1 (host cell factor C1)
- HDAC3 (histone deacetylase 3)
- HELZ2 (helicase with zinc finger 2)
- MAPK11 (mitogen-activated protein kinase 11)
- MAPK12 (mitogen-activated protein kinase 12)
- MAPK14 (mitogen-activated protein kinase 14)
- MED1 (mediator complex subunit 1)
- MEF2C (myocyte enhancer factor 2C)
- MEF2D (myocyte enhancer factor 2D)
- MTERF1 (mitochondrial transcription termination factor 1)
- NCOA1 (nuclear receptor coactivator 1)
- NCOA2 (nuclear receptor coactivator 2)
- NCOA6 (nuclear receptor coactivator 6)
- NCOR1 (nuclear receptor corepressor 1)
- NR1D1 (nuclear receptor subfamily 1 group D member 1)
- NRF1 (nuclear respiratory factor 1)
- POLG2 (DNA polymerase gamma 2, accessory subunit)
- POLRMT (RNA polymerase mitochondrial)
- PPARA (peroxisome proliferator activated receptor alpha)
- PPARGC1A (PPARG coactivator 1 alpha)
- PPARGC1B (PPARG coactivator 1 beta)
- PPRC1 (PPARG related coactivator 1)
- PRKAA2 (protein kinase AMP-activated catalytic subunit alpha 2)
- PRKAB1 (protein kinase AMP-activated non-catalytic subunit beta 1)
- PRKAB2 (protein kinase AMP-activated non-catalytic subunit beta 2)
- PRKAG1 (protein kinase AMP-activated non-catalytic subunit gamma 1)
- PRKAG2 (protein kinase AMP-activated non-catalytic subunit gamma 2)
- PRKAG3 (protein kinase AMP-activated non-catalytic subunit gamma 3)
- RXRA (retinoid X receptor alpha)
- SIRT3 (sirtuin 3)
- SMARCD3 (SWI/SNF related BAF chromatin remodeling complex subunit D3)
- SSBP1 (single stranded DNA binding protein 1)
- TBL1X (transducin beta like 1 X-linked)
- TBL1XR1 (TBL1X/Y related 1)
- TFAM (transcription factor A, mitochondrial)
- TFB1M (transcription factor B1, mitochondrial)
- TFB2M (transcription factor B2, mitochondrial)
- TGS1 (trimethylguanosine synthase 1)
